# RXRA GM12878 HG19

Organism: Homo sapiens
Source: ChEA3, ENCODE ChIP-seq library
Content: genes bound by the factor in one ENCODE ChIP-seq experiment

Putative targets (292):
ACTB ACTR10 ACTR3 ADNP AFF3 ALDOA AMDHD2 AP4B1 ARID2 ATAD2B ATF7IP ATP5MC2 ATP6V0D1 ATR AUP1 AURKAIP1 BBC3 BCL2 BET1L BNIP1 BPTF C8G CALM1 CARS2 CASP8AP2
CCDC144BP CCNL1 CD68 CHAF1A CHP1 CIAO1 CIPC CLCN7 CLDND1 CNOT6 COMMD2 COPS5 COPS7B CREM CSNK1D CSPP1 CTDSP1 CTSA CUL4A DCAF16 DCLRE1B DDX1 DDX11L2 DENND4A DENND6B
DET1 DHX33 DIAPH1 DNAJB4 DPP9 DPY19L4 DRAP1 DVL2 E2F3 EIF2D EIF3G ELK4 ELMOD3 EMC3 ENOPH1 EPB41L4A-AS1 EXD1 EXD3 EZH2 FAM111A FAM3C FBXO5 FBXW5 FCHSD2 FRA10AC1
GADD45B GBA1 GFER GLIS2 GNPTG GORASP2 GRAMD1C GSPT1 H1-10 H1-10-AS1 H1-2 H1-4 H2AC13 H2AC17 H2AC6 H2BC13 H2BC17 H2BC4 H2BC5 H3C10 H3C8 H4C12 H4C16 H4C2 H4C3
H4C4 H4C8 HASPIN HMGN2 HNRNPDL HNRNPH3 HSPD1 HSPE1 HSPE1-MOB4 HTRA2 IER3 IL2RB INO80B INO80B-WBP1 IRF9 JUNB JUND KAT5 KDM3B KEAP1 KLHL12 KLLN LAMP1 LAMTOR2 LIN7B
LINC00273 LMBRD2 LNPEP LRRC37A3 LSM11 LYSMD1 MALAT1 MAP1LC3B2 MAPK8IP3 MARCHF8 MCM3 MCM4 MDC1 MDM2 MED23 MIR142 MIR3187 MIR3188 MIR3648-1 MIR4647 MIR4651 MIR4736 MIR663A MIR663B MIRLET7I
MOB4 MRPL44 MRPL45 MRPS23 MST1P2 MTF2 MTRNR2L1 N4BP3 NCAPG NCAPG2 NDUFA13 NDUFS7 NEAT1 NEURL2 NFE2L2 NFKB2 NFX1 NME1 NME1-NME2 NMUR1 NOLC1 NOXA1 NPAS4 NSMCE2 NUP153
OMA1 PAFAH2 PBLD PCID2 PCNA-AS1 PDE4A PIM1 POLDIP3 POLG POLR2A POLR3E POR PRKCE PRKDC PSMD3 PTEN PXK RAB2B RAD23A RAD52 RANBP1 RBBP5 RBM17 RETSAT RGL2
RHOF RHOT2 RIC8A RILP RNASEH2C RNF168 RNPS1 RNU11 RNU12 RNU4ATAC RPL10A RPL18 RPL41 RPS7 RRM1 RSPH6A RUNX3 SCNM1 SCO2 SCRIB SH3GL1 SKP2 SLBP SLC20A1 SLC39A13
SLC9A1 SLX9 SMARCC2 SMARCD2 SNHG7 SNORA13 SNORA17A SNORA17B SNORA67 SPHK2 SRSF7 STAT1 STAT3 STK17A STOML1 STX16 STX16-NPEPL1 STX18 STX18-AS1 SUDS3 TAF1D TBL3 TCTN3 TIPARP TIPARP-AS1
TM9SF1 TMEM127 TMEM179B TMEM41A TMPO TOMM22 TOR1AIP1 TOR2A TOX4 TRAPPC3 TRMT2A TRNAU1AP TSPOAP1 TSSC4 TSSK6 TUBA1B TVP23B TXNIP UBQLN4 UBXN6 UGGT1 USE1 USP1 VPS13D VPS33A
VTA1 WASHC2A WASHC2EP WASHC5 WDR74 XTBD1 YIPF2 YJU2 ZBTB4 ZBTB45 ZC3H10 ZCCHC4 ZER1 ZNF271P ZNF3 ZNF784 ZSCAN30
